Organism: Homo sapiens
Source: Gene Ontology annotations
Aspect: cellular component
Evidence codes: IBA biological aspect of ancestor; IDA direct assay; IEA electronic annotation; IEP expression pattern; ISS sequence or structural similarity; TAS traceable author statement

Genes annotated directly (11):
- SLC1A1 (solute carrier family 1 member 1): located in, ISS (part of CA1 field of hippocampus)
- APOE (apolipoprotein E): is active in, IDA (part of glutamatergic synapse; part of cerebral cortex) PMID:22637583; IEP (part of glutamatergic synapse; part of cerebral cortex) PMID:22637583
- ACHE (acetylcholinesterase (Yt blood group)): located in, IEA
- APP (amyloid beta precursor protein): is active in, TAS PMID:33239400
- C1QL4 (complement C1q like 4): is active in, IBA
- NLGN1 (neuroligin 1): located in, ISS; IEA
- COLQ (collagen like tail subunit of asymmetric acetylcholinesterase): located in, IEA
- C22orf39 (chromosome 22 open reading frame 39): located in, ISS; IEA
- C1QTNF3 (C1q and TNF related 3): is active in, IBA
- GRIN1 (glutamate ionotropic receptor NMDA type subunit 1): located in, ISS
- EGFLAM (EGF like, fibronectin type III and laminin G domains): located in, ISS; IEA

Genes annotated directly: is active in, IEA (8):
LGI1, LAMA2, NPTX1, LAMA5, LRIT1, LAMB2, NXPH1, LAMA4

Genes annotated directly: is active in, IBA | located in, IEA (4):
CDH8, PRSS12, ADGRB3, C1QL1

Genes annotated directly: is active in, IBA; IEA (6):
- CBLN2 (cerebellin 2 precursor)
- CBLN3 (cerebellin 3 precursor)
- CBLN1 (cerebellin 1 precursor)
- C1QL3 (complement C1q like 3)
- CBLN4 (cerebellin 4 precursor)
- C1QL2 (complement C1q like 2)

GO term: synaptic cleft
The narrow gap that separates the presynaptic and postsynaptic membranes, into which neurotransmitter is released.
Identifier: GO:0043083
Parent terms: is a cellular anatomical structure; part of extracellular region
